Organism: Homo sapiens
Source: GenCC gene-disease validity submissions

Genes (1):
- CSF1R (colony stimulating factor 1 receptor): strong (autosomal dominant, Labcorp Genetics (formerly Invitae)) PMID:22197934 PMID:23408870; definitive (autosomal dominant, ClinGen) PMID:22197934 PMID:25497733

Disease: leukoencephalopathy, diffuse hereditary, with spheroids 1
Identifier: MONDO:0800027
